Organism: Rattus norvegicus
Source: Rat Genome Database disease ontology annotations
Evidence codes: IEP expression pattern; IMP mutant phenotype; ISO sequence orthology

Genes annotated directly (20):
- Cadm2 (cell adhesion molecule 2): ISO PMID:30320366
- Cdkn2a (cyclin-dependent kinase inhibitor 2A): ISO from ClinVar PMID:25741868
- Dicer1 (dicer 1 ribonuclease III): exacerbates, ISO PMID:20019750
- Fancm (FA complementation group M): ISO from ClinVar PMID:25741868
- Fas (Fas cell surface death receptor): severity, ISO PMID:14533029
- Ifnb1 (interferon beta 1): ameliorates, ISO PMID:19306089
- Itm2b (integral membrane protein 2B): ISO from ClinVar PMID:12541220
- Kdm1b (lysine demethylase 1B): ISO PMID:16180235
- Lpar6 (lysophosphatidic acid receptor 6): ISO from ClinVar PMID:12541220
- Max (MYC associated transcriptional regulator X): ISO from ClinVar PMID:25741868
- Med4 (mediator complex subunit 4): ISO from ClinVar PMID:12541220
- Mgmt (O-6-methylguanine-DNA methyltransferase): disease progression, ISO PMID:15799820
- Mir182 (microRNA 182): IEP PMID:30320366 | treatment, IMP PMID:30320366
- Mtr (5-methyltetrahydrofolate-homocysteine methyltransferase): susceptibility, ISO PMID:20310006
- Nf1 (neurofibromin 1): ISO from ClinVar PMID:25741868
- Palb2 (partner and localizer of BRCA2): ISO from ClinVar PMID:23555315
- Ptch1 (patched 1): ISO from ClinVar PMID:24728327
- Rb1 (RB transcriptional corepressor 1): ISO from CTD; ISO from OMIM; ISO from ClinVar PMID:10023315; 1 more
- Serpinf1 (serpin family F member 1): treatment, ISO PMID:19832843
- Sncg (synuclein, gamma): ISO PMID:18728752

Disease: retinoblastoma
A retinal cell cancer and malignant neoplasm of retina and neuroblastoma and neuroendocrine tumors that derives from the tissues of the retina.
Identifier: DOID:768
Synonyms: eye cancer, retinoblastoma; neuroblastoma of retina; RB; RB1; RB - retinoblastoma; Retinal Glioblastoma
Parent terms: is a astroblastoma; is a retinal cell cancer
Child terms with annotated genes: familial retinoblastoma (1); bilateral retinoblastoma (1); unilateral retinoblastoma (1)
